Organism: Homo sapiens
Source: ChEA3 tissue library, other lower GI
Content: genes co-expressed with the factor in samples of this tissue

Co-expressed genes (300):
MTRFR NFIA GTF2H5 CYB5R2 RAMP2 DGKB PIGP IMMP1L TMSB4XP4 ATP6V1G1 SLC25A48 ADAMTS8 RBM28 ELOC RPF2 DAAM1 PXMP4 MTRNR2L12 YAF2 ORAI2 ZNF528 TCEANC2 BARD1 GNL3L CMSS1
ZNF652 CSRP2 TOGARAM2 SEPTIN4 GAL RFC1 CRYBB2P1 ZC3H8 TM2D1 TBC1D19 NEK1 EMC4 AC145212.1 COA8 GNG11 FAM133B DDX18 RRP15 ASCC1 HMGN3 MRPL48 NSA2 IRAK1BP1 ACP6 ZNHIT3
ANGPT2 RSRC2 COA5 NFIB NTPCR NKAPD1 SCGB1D2 TMEM154 FARSB MMP26 CSTPP1 FAIM TIMM8B KYAT1 TESMIN RPAIN CENPC WBP4 TCTN1 SNRPB2 DUOXA1 C18ORF21 CEBPZ NDUFC2-KCTD14 DDX50
INIP SLC25A38 CCDC51 TAF11 TMED3 MRPL40 MRPS17 NBEAL1 BCAS3 ZNF750 DRC8 ZNF814 HDAC8 FIP1L1 PRP4K CBR3 NENF ZNF90 GAPDHP44 SPATS2 CYP4B1 CEP126 TMA16 CCDC59 MRPL30
NMT2 PTN TPD52L1 SARNP SDCCAG8 CCDC122 CCR10 RSBN1L FMC1 RBMX MAGOHB DDX10 SNRPD1 CETN3 RP11-176H8.1 DPM3 CHD6 RSRC1 CWF19L2 UPK1B PTRH2 PUM3 CTAGE9 ARSF COX16
GEMIN2 C19orf53 SLCO3A1 TMEM256 WASHC3 C12orf76 RAD51C NSMCE2 DBP NSRP1 ARL4D MRPS21 PET100 NME3 CMC2 TMBIM4 IFT56 FRG1 MRNIP CFAP36 WDR70 PSMG4 MPP4 COIL SRP14
WWOX RBIS SPAG16 MRPL1 ZCCHC9 ANKRD36C FXYD4 AHI1 PTCHD1 ZNF880 TRMT10A ANKRD36 ZNF611 THOC7 GMPR TCEAL9 TBCA UBXN11 FOLR1 SYF2 POP7 RILPL1 NDUFS5 RPL32P26 IFT20
MPHOSPH6 CKMT2 UTP23 ANKRD36B MED31 AC016739.2 NTRK3 ZCRB1 AASDH DGUOK ACYP1 FSAF1 MRPL22 ATP5MF THUMPD2 YTHDC1 EIF2B3 BRINP1 TMEM161B TMCO1 SSBP1 PFDN2 TGS1 CEP89 ALDH6A1
ZNF689 POP5 CDH18 TAF1D RPS6KA5 SMIM8 WDR31 ATOX1 KHDRBS3 CCDC174 TRMT10C SNRPD3 NDUFAF3 TRMT10B PYGM CST1 OCIAD2 TMA7 YBEY H2AJ TSLIG1 ANAPC15 NSDHL KHDC1 ZBTB8A
TDG CCN3 ZNF662 SMIM7 MTLN NDUFA2 KIAA1143 SERPINB9 CTD-2119L1.1 NPHP1 SMYD3 PAM16 SYT10 SENP7 RSBN1 RANBP17 MEAF6 MRPL20 JHY PHF20 ZNF547 PHYHD1 ARL17B ABHD1 EIF5AL1
CZIB MSRB2 UXT NDUFA3 PDCD5 ST3GAL6 RBX1 SNRPG ANKRD39 TMEM258 NRDE2 MGMT TTF1 DMC1 METAP2 OXLD1 BOLA3 FAM204A LSM3 PFDN1 FAM120B NOP58 ERLEC1 RBM34 MIEN1
DNAJC19 SF3B6 ING4 SCGB1D4 GGCX TLR5 ZNF557 MRPL27 NMRAL1 C11orf98 SPIN2B NDUFV3 INO80B REX1BD SERF2 ANKRD20A7P CIRSR ELOB COX14 BLOC1S1 TIMM17B NEDD8 RNF135 TTC21A SH3BGRL3

Transcription factor: TSHZ2 (teashirt zinc finger homeobox 2)
